Organism: Homo sapiens
Source: miEAA, GO Annotations indirect mature

microRNAs (126):
hsa-miR-3135a hsa-miR-6866-5p hsa-miR-5588-3p hsa-miR-186-3p hsa-miR-509-5p hsa-miR-4282 hsa-miR-222-3p hsa-miR-92a-3p hsa-miR-29a-3p hsa-miR-4433b-3p hsa-miR-29c-3p hsa-miR-4674 hsa-miR-6829-3p hsa-miR-3146 hsa-miR-361-5p hsa-miR-548a-3p hsa-miR-374b-3p hsa-miR-6890-3p hsa-miR-5582-3p hsa-miR-1226-3p hsa-miR-27b-3p hsa-miR-4662a-3p hsa-miR-1323 hsa-miR-21-5p hsa-miR-4465
hsa-miR-221-3p hsa-miR-29b-3p hsa-miR-1304-3p hsa-miR-4284 hsa-miR-6747-3p hsa-miR-320a-3p hsa-miR-556-3p hsa-miR-4418 hsa-miR-16-5p hsa-miR-27a-3p hsa-miR-181c-5p hsa-miR-192-5p hsa-miR-548az-3p hsa-miR-548v hsa-miR-6504-3p hsa-miR-3163 hsa-miR-6838-5p hsa-miR-30a-5p hsa-miR-181d-5p hsa-miR-6513-3p hsa-miR-4279 hsa-miR-1297 hsa-miR-8057 hsa-miR-3620-5p hsa-miR-3125
hsa-miR-330-3p hsa-miR-3916 hsa-miR-101-5p hsa-miR-23b-3p hsa-miR-30d-5p hsa-miR-5683 hsa-miR-548ar-3p hsa-miR-324-5p hsa-miR-8055 hsa-miR-4733-3p hsa-miR-30c-5p hsa-miR-1976 hsa-miR-766-5p hsa-miR-6760-3p hsa-miR-181a-5p hsa-miR-26b-5p hsa-miR-31-5p hsa-miR-15b-5p hsa-miR-548o-3p hsa-miR-615-3p hsa-miR-3650 hsa-miR-6859-5p hsa-miR-6882-5p hsa-miR-195-5p hsa-miR-1304-5p
hsa-miR-130a-5p hsa-miR-548e-3p hsa-miR-497-5p hsa-miR-1208 hsa-miR-302a-5p hsa-miR-4524b-5p hsa-miR-30b-5p hsa-miR-24-3p hsa-miR-22-3p hsa-miR-15a-5p hsa-miR-320c hsa-miR-4524a-5p hsa-miR-6778-3p hsa-miR-509-3-5p hsa-miR-6793-3p hsa-miR-6807-3p hsa-miR-6499-3p hsa-miR-30e-5p hsa-miR-2114-5p hsa-miR-1247-3p hsa-miR-9-5p hsa-miR-5580-3p hsa-miR-503-5p hsa-miR-143-5p hsa-miR-4722-3p
hsa-miR-340-5p hsa-miR-217-5p hsa-miR-646 hsa-miR-6727-3p hsa-miR-424-5p hsa-miR-27a-5p hsa-miR-548c-3p hsa-miR-129-5p hsa-miR-1587 hsa-miR-23a-3p hsa-miR-1197 hsa-miR-26a-5p hsa-miR-6791-3p hsa-miR-99b-5p hsa-miR-3148 hsa-miR-8062 hsa-miR-23c hsa-miR-562 hsa-miR-181b-5p hsa-miR-103a-3p hsa-miR-548f-3p hsa-miR-187-5p hsa-miR-877-5p hsa-miR-215-5p hsa-miR-744-5p
hsa-miR-5586-3p

microRNA set: deadenylation-independent decapping of nuclear-transcribed mRNA (GO:0031087)
